# Encopresis

Organism: Homo sapiens
Source: Human Phenotype Ontology gene annotations

Genes with this phenotype in their diseases (4):
- LRRC7 (leucine rich repeat containing 7): autosomal dominant intellectual developmental disorder 77 (OMIM:621415, 1/17)
- EXT2 (exostosin glycosyltransferase 2): seizures-scoliosis-macrocephaly syndrome (OMIM:616682, 1/4)
- DMPK (DM1 protein kinase): Congenital-onset Steinert myotonic dystrophy (ORPHA:589821, occasional)
- GABBR1 (gamma-aminobutyric acid type B receptor subunit 1): neurodevelopmental disorder with language delay and variable cognitive abnormalities (OMIM:620502, 1/4)

Identifier: HP:0040183
Synonyms: Stool holding; Stool soiling
Parent terms: is a Bowel incontinence
